GOBP_LABYRINTHINE_LAYER_BLOOD_VESSEL_DEVELOPMENT
Homo sapiens, MSigDB 2026.2.Hs, GO biological process

labyrinthine layer blood vessel development

Exact source: GO:0060716

Members (5):
HES1, HEY1, HEY2, RBPJ, TMED2
